Organism: Caenorhabditis elegans
Source: Gene Ontology annotations
Aspect: molecular function
Evidence codes: IBA biological aspect of ancestor

Genes annotated directly (3):
- ing-3 (Inhibitor of growth protein): enables, IBA
- lsy-13 (ING family member lsy-13): enables, IBA
- Y43H11AL.1 (ING domain-containing protein;PHD-type domain-containing protein): enables, IBA

GO term: histone H3K4me3 reader activity
A histone reader that recognizes a histone H3 trimethylated at lysine 4.
Identifier: GO:0140002
Parent terms: is a histone H3 reader activity
